Organism: Homo sapiens
Source: miEAA, miRPathDB WikiPathways mature

microRNAs (153):
hsa-let-7a-5p hsa-let-7c-5p hsa-miR-1-3p hsa-miR-1-5p hsa-miR-101-3p hsa-miR-105-5p hsa-miR-106a-5p hsa-miR-1199-3p hsa-miR-124-3p hsa-miR-1255a hsa-miR-1255b-5p hsa-miR-125a-5p hsa-miR-125b-1-3p hsa-miR-125b-5p hsa-miR-126-3p hsa-miR-1268a hsa-miR-1268b hsa-miR-133a-3p hsa-miR-133a-5p hsa-miR-133b hsa-miR-135a-5p hsa-miR-138-5p hsa-miR-139-5p hsa-miR-142-5p hsa-miR-143-3p
hsa-miR-144-5p hsa-miR-145-5p hsa-miR-146a-5p hsa-miR-146b-5p hsa-miR-150-3p hsa-miR-152-3p hsa-miR-155-5p hsa-miR-15a-5p hsa-miR-15b-5p hsa-miR-16-1-3p hsa-miR-16-5p hsa-miR-17-5p hsa-miR-182-5p hsa-miR-184 hsa-miR-185-5p hsa-miR-191-3p hsa-miR-193a-3p hsa-miR-193b-3p hsa-miR-195-5p hsa-miR-198 hsa-miR-199a-3p hsa-miR-199a-5p hsa-miR-19a-3p hsa-miR-200a-3p hsa-miR-200b-3p
hsa-miR-200c-3p hsa-miR-203a-3p hsa-miR-203a-5p hsa-miR-205-5p hsa-miR-206 hsa-miR-21-5p hsa-miR-2117 hsa-miR-214-3p hsa-miR-218-5p hsa-miR-221-3p hsa-miR-224-5p hsa-miR-23b-3p hsa-miR-27a-5p hsa-miR-27b-3p hsa-miR-2861 hsa-miR-29a-3p hsa-miR-29b-3p hsa-miR-29c-3p hsa-miR-30a-5p hsa-miR-30c-5p hsa-miR-3134 hsa-miR-3191-5p hsa-miR-3201 hsa-miR-330-5p hsa-miR-33b-5p
hsa-miR-34a-3p hsa-miR-34a-5p hsa-miR-34b-3p hsa-miR-34b-5p hsa-miR-34c-3p hsa-miR-34c-5p hsa-miR-3609 hsa-miR-365a-3p hsa-miR-371b-3p hsa-miR-376c-3p hsa-miR-378a-3p hsa-miR-422a hsa-miR-424-5p hsa-miR-4260 hsa-miR-4261 hsa-miR-429 hsa-miR-4315 hsa-miR-432-3p hsa-miR-448 hsa-miR-449a hsa-miR-450a-2-3p hsa-miR-451a hsa-miR-4524a-5p hsa-miR-4524b-5p hsa-miR-4527
hsa-miR-4643 hsa-miR-466 hsa-miR-4675 hsa-miR-4720-3p hsa-miR-4741 hsa-miR-4753-5p hsa-miR-4791 hsa-miR-4799-5p hsa-miR-483-3p hsa-miR-486-5p hsa-miR-487a-3p hsa-miR-494-3p hsa-miR-497-5p hsa-miR-4999-5p hsa-miR-503-5p hsa-miR-5089-3p hsa-miR-5091 hsa-miR-518c-5p hsa-miR-524-3p hsa-miR-525-3p hsa-miR-541-5p hsa-miR-5572 hsa-miR-5692b hsa-miR-5692c hsa-miR-574-3p
hsa-miR-576-5p hsa-miR-584-5p hsa-miR-585-3p hsa-miR-6084 hsa-miR-625-3p hsa-miR-6503-5p hsa-miR-663a hsa-miR-668-3p hsa-miR-6727-5p hsa-miR-6733-3p hsa-miR-6744-5p hsa-miR-6763-3p hsa-miR-6764-3p hsa-miR-6786-3p hsa-miR-6821-5p hsa-miR-6824-3p hsa-miR-6838-5p hsa-miR-6846-3p hsa-miR-6867-5p hsa-miR-7-1-3p hsa-miR-7-5p hsa-miR-708-5p hsa-miR-718 hsa-miR-744-5p hsa-miR-7706
hsa-miR-885-5p hsa-miR-9-3p hsa-miR-96-5p

microRNA set: Focal Adhesion
